# NCKAP5

Organism: Homo sapiens
Source: miEAA, miRTarBase mature

microRNAs (9):
hsa-miR-130b-3p, hsa-miR-19b-3p, hsa-miR-3925-3p, hsa-miR-4267, hsa-miR-4475, hsa-miR-518e-3p, hsa-miR-5588-3p, hsa-miR-6892-5p, hsa-miR-7977
